Organism: Arabidopsis thaliana
Source: Gene Ontology annotations
Aspect: cellular component
Evidence codes: IDA direct assay; IEA electronic annotation

Genes annotated directly (6):
- ARA4 (P-loop containing nucleoside triphosphate hydrolases superfamily protein): located in, IDA PMID:8676856
- PS2: located in, IDA PMID:24723404; IEA
- ATL63 (TOXICOS EN LEVADURA 63): located in, IDA PMID:25704231
- AT5G09310 (gamma-secretase subunit): located in, IDA PMID:24723404
- AT3G52640 (Zn-dependent exopeptidases superfamily protein): located in, IDA PMID:24723404
- PS1: located in, IDA PMID:24723404; IEA

Further genes annotated to more specific terms (43):
AP19, AT1G08400, AT1G10730, AT1G15370, AT1G30630, AT1G52360, AT1G60070, AT1G60970, AT1G62020, AT1G79990, AT2G20760, AT2G21390, AT2G34840, AT3G08530, AT3G09800, AT3G11130, AT3G15980, AT3G51890, AT3G56930, AT4G08520, AT4G11380, AT4G23460, AT4G31480, AT4G31490, AT4G34450,
AT4G35410, AT5G05010, CLC2, EDR1, GAMMA-ADAPTIN 1, HAP13, SFC, SGR4, SPPL1, SPPL2, SPPL3, SPPL4, SPPL5, SYP21, SYP41, SYP42, VAM3, VHA-A1

GO term: Golgi-associated vesicle
Any vesicle associated with the Golgi complex and involved in mediating transport within the Golgi or between the Golgi and other parts of the cell.
Identifier: GO:0005798
Parent terms: is a cytoplasmic vesicle
Child terms with annotated genes: COPI-coated vesicle (16); trans-Golgi network transport vesicle (22); Golgi-associated vesicle membrane (35)
